# DNAJB2

Organism: Homo sapiens
Source: miEAA, miRTarBase mature

microRNAs (5):
hsa-miR-338-3p, hsa-miR-484, hsa-miR-141-5p, hsa-miR-1238-3p, hsa-miR-6788-3p
